Organism: Xenopus laevis
Source: Alliance of Genome Resources disease annotations
Evidence codes: IEA electronic annotation

Associated genes (2):
- atp8b1.S (ATPase phospholipid transporting 8B1 S homeolog): implicated via orthology, IEA based on ATP8B1 (Hsa)
- atp8b1.L (ATPase phospholipid transporting 8B1 L homeolog): implicated via orthology, IEA based on ATP8B1 (Hsa)

Disease: progressive familial intrahepatic cholestasis 1
A progressive familial intrahepatic cholestasis characterized by autosomal recessive inheritance that has material basis in mutation in the ATP8B1 gene on chromosome 18q21.
Identifier: DOID:0070226
Synonyms: Byler's disease; Byler disease; fatal intrahepatic cholestasis; FIC1 deficiency; PFIC1; progressive familial intrahepatic cholestasis
Parent terms: is a autosomal recessive disease; is a progressive familial intrahepatic cholestasis
